Organism: Homo sapiens
Source: Harmonizome dataset GO Biological Process Annotations 2023
Set type: biological process
Association: gene-biological process associations from curated gene annotations
Measurement: association by literature curation

Genes (10):
- ADAM15 (ADAM metallopeptidase domain 15)
- ADIPOQ (adiponectin, C1Q and collagen domain containing)
- ATP2A2 (ATPase sarcoplasmic/endoplasmic reticulum Ca2+ transporting 2)
- ATP2A3 (ATPase sarcoplasmic/endoplasmic reticulum Ca2+ transporting 3)
- B2M (beta-2-microglobulin)
- HFE (homeostatic iron regulator)
- IL10 (interleukin 10)
- NOG (noggin)
- PCSK9 (proprotein convertase subtilisin/kexin type 9)
- PTPRF (protein tyrosine phosphatase receptor type F)

Gene list: negative regulation of receptor binding
Any process that stops, prevents or reduces the frequency, rate or extent of a protein or other molecule binding to a receptor. (Gene Ontology, GO_1900121)
Link: http://amigo.geneontology.org/amigo/term/GO_1900121
